# pollen wall assembly (GO:0010208)

Organism: Arabidopsis thaliana
Source: miEAA, GO Annotations indirect mature

microRNAs (3):
- ath-miR160a-5p
- ath-miR160b
- ath-miR160c-5p
